Organism: Rattus norvegicus
Source: Rat Genome Database disease ontology annotations
Further genes annotated only to more specific terms: 2374
Evidence codes: ISO sequence orthology

Genes annotated directly (3):
- Apob (apolipoprotein B): ISO PMID:18076041
- Ppard (peroxisome proliferator-activated receptor delta): ISO PMID:18497548
- Cyp1a1 (cytochrome P450, family 1, subfamily a, polypeptide 1): ISO PMID:19168589

Disease: biliary tract cancer
A hepatobiliary system cancer that results in malignant growth located in the gallbladder or located in the bile duct.
Identifier: DOID:4607
Synonyms: malignant tumour of biliary tract
Parent terms: is a hepatobiliary system cancer
Child terms with annotated genes: gallbladder cancer (46); bile duct cancer (2349)
